cytosolic ribosome assembly
Gallus gallus, Gene Ontology annotations

The aggregation, arrangement and bonding together of the large and small ribosomal subunits into a functional cytosolic ribosome. Distinct stages of this process take place first in the nucleolus, then in the nucleus and finally in the cytosol.

Identifier: GO:0042256
Synonyms: mature ribosome assembly
Parent terms: is a ribosome assembly
Child terms with annotated genes: cytosolic small ribosomal subunit assembly (2)
Aspect: biological process
Evidence codes: IBA biological aspect of ancestor; IEA electronic annotation; ISS sequence or structural similarity

Genes annotated directly (4):
- EFL1 (elongation factor like GTPase 1): involved in, IBA; IEA
- C1QBP (complement C1q binding protein): involved in, IEA
- EIF6 (eukaryotic translation initiation factor 6): involved in, IEA
- SBDS (SBDS ribosome maturation factor): involved in, IEA; ISS

Further genes annotated to more specific terms (2):
PRKDC XRCC5
